Gene list: interstitial pulmonary disease
Species: Homo sapiens
Database: Harmonizome dataset HPO Gene-Disease Associations
Link: http://compbio.charite.de/hpoweb/showterm?id=HP:0006530
Set type: phenotype
Association: gene-phenotype associations by mapping disease genes to disease phenotypes
Measurement: association by data aggregation

Genes (11):
ABCA3, GBA1, IL1RN, ITGA3, PLCG2, SFTPB, SFTPC, STAT3, STING1, TERC, UNC119
